GO0043666 regulation of phosphoprotein phosphatase activity
Mus musculus, miEAA, miRWalk GO mature

microRNAs (6):
- mmu-miR-324-3p
- mmu-miR-30e-5p
- mmu-miR-9-5p
- mmu-miR-340-5p
- mmu-miR-301b-3p
- mmu-miR-122-5p
